Disease: distal myopathy 1
Species: Drosophila melanogaster
Database: Alliance of Genome Resources disease annotations
Description: A distal myopathy that is characterized by autosomal dominant inheritance that has material basis in mutation in the MYH7 gene on chromosome 14q11.2.
Identifier: DOID:0070197
Synonyms: distal 1 myopathies; distal myopathy type 1; Gowers disease; Laing distal myopathy; Laing early-onset distal myopathy; MPD1
Parent terms: is a autosomal dominant disease; is a distal myopathy
Evidence codes: IEA electronic annotation

Associated genes (1):
- Mhc (Myosin heavy chain): implicated via orthology, IEA based on MYH7 (Hsa)
